disease by infectious agent
Mus musculus, Alliance of Genome Resources disease annotations

A disease that is the consequence of the presence of pathogenic microbial agents, including pathogenic viruses, pathogenic bacteria, fungi, protozoa, multicellular parasites, and aberrant proteins known as prions.

Identifier: DOID:0050117
Synonyms: communicable disease; communicable diseases; infection; infections; infectious disease; infectious diseases
Parent terms: is a disease
Child terms with annotated genes: parasitic infectious disease (229); Pelvic Infection (9); Intraabdominal Infections (26); Bacterial Infections and Mycoses (674); viral infectious disease (612)
Further genes annotated only to more specific terms: 923
Evidence codes: IEA electronic annotation

Associated genes (6):
- Mbl2 (mannose-binding lectin (protein C) 2): implicated via orthology, IEA based on MBL2 (Hsa)
- Serpind1 (serine (or cysteine) peptidase inhibitor, clade D, member 1): implicated via orthology, IEA based on SERPIND1 (Hsa)
- Irak4 (interleukin-1 receptor-associated kinase 4): implicated via orthology, IEA based on IRAK4 (Hsa)
- Ercc5 (excision repair cross-complementing rodent repair deficiency, complementation group 5): implicated via orthology, IEA based on ERCC5 (Hsa)
- Fgf2 (fibroblast growth factor 2): implicated via orthology, IEA based on FGF2 (Hsa)
- Foxp3 (forkhead box P3): marker via orthology, IEA based on Foxp3 (Rno)
